Organism: Homo sapiens
Source: Harmonizome dataset HMDB Metabolites of Enzymes
Set type: metabolite
Association: protein-metabolite associations by manual literature curation
Measurement: association by literature curation

Genes (185):
ABCB7 ACO1 ACO2 ACP5 ADHFE1 ADO ALAS2 ALKBH2 ALKBH3 ALOX12 ALOX12B ALOX15 ALOX15B ALOX5 ALOXE3 AMDHD1 APP ASPH BBOX1 BCO1 BCO2 BCS1L BLVRB CD163 CDO1
CH25H CISD1 CISD2 COQ7 COXFA4 COXFA4L2 CP CUBN CYBRD1 DPYD EIF2AK1 EPX ETFDH FA2H FECH FTH1 FTL FTMT FXN GALT HAAO HAMP HBA1 HEPH HFE
HGD HIF1AN HJV HMOX1 HMOX2 HP HPD HPX HSCB IREB2 ISCA1 ISCA2 ISCU ITLN1 LPO LTF MELTF MIOX MIPEP MPO MSMO1 NDUFA1 NDUFA10 NDUFA11 NDUFA12
NDUFA13 NDUFA2 NDUFA3 NDUFA5 NDUFA6 NDUFA7 NDUFA8 NDUFA9 NDUFAB1 NDUFB1 NDUFB11 NDUFB2 NDUFB3 NDUFB4 NDUFB5 NDUFB7 NDUFB9 NDUFC2 NDUFS1 NDUFS2 NDUFS3 NDUFS4 NDUFS5 NDUFS6 NDUFS7
NDUFS8 NDUFV1 NDUFV2 NENF NFE2 NFS1 NFU1 OGFOD1 OGFOD2 P3H1 P3H2 P3H3 P4HA1 P4HA2 P4HA3 PAH PANK2 PAOX PGRMC1 PGRMC2 PHYH PLA2G6 PLOD1 PLOD2 PLOD3
PPEF1 PPEF2 PPOX PPP1CA PPP1CB PPP1CC PPP2CA PPP2CB PPP4C PPP5C PPP6C PTGS1 PTGS2 PXDN PXDNL RRM1 RRM2 RRM2B SC5D SCD SCD5 SDHA SDHB SDHC SDHD
SFXN1 SFXN2 SFXN3 SFXN4 SFXN5 SLC11A1 SLC11A2 SLC25A28 SLC25A37 SLC39A14 SLC40A1 SLC46A1 SNAP25 SNCA SNCB SNCG SOD1 SOD2 SOD3 STEAP3 TF TFR2 TFRC TH TMLHE
TMPRSS6 TPH1 TPH2 TPO TST UBE2D1 UQCR11 UQCRFS1 UROD XDH

Gene list: Fe2+
Link: http://www.hmdb.ca/metabolites/HMDB00692
